# uridine transmembrane transport

Organism: Macaca mulatta
Source: Gene Ontology annotations
Aspect: biological process
Evidence codes: IBA biological aspect of ancestor; IEA electronic annotation

The directed movement of uridine, uracil riboside, across a lipid bilayer, by means of some agent such as a transporter or pore.

Genes annotated directly (2):
- SLC28A1 (solute carrier family 28 member 1): involved in, IBA; IEA
- SLC29A2 (solute carrier family 29 member 2): involved in, IEA; IBA

Genes annotated directly: involved in, IEA (5):
- SLC29A3 (solute carrier family 29 member 3)
- SLC29A1 (solute carrier family 29 member 1)
- HSP90AB1 (heat shock protein 90 alpha family class B member 1)
- SLC28A2 (solute carrier family 28 member 2)
- SLC28A3 (solute carrier family 28 member 3)

Identifier: GO:0015862
Parent terms: is a pyrimidine nucleoside transport; is a pyrimidine-containing compound transmembrane transport; is a nucleoside transmembrane transport
